# MP:0004616 lumbar vertebral transformation

Organism: Mus musculus
Source: Enrichr library MGI Mammalian Phenotype 2017
Set type: genes associated with a phenotype

Genes (38):
Nacc1, Phc1, Bmi1, E2f6, Hoxc9, Acvr2b, Ndrg2, Gdf11, Hoxa9, Rps7, Asxl2, Hoxd9, Mir196b, Zbtb16, Mtf2, Hotair, Pgap1, Dnmt3b, Mir196a-2, Hoxc8, Kat2a, Hoxa10, Sf3b1, Hoxc10, Hoxa5,
Pcgf2, Hoxd8, THUMPD3-AS1, Suz12, Phc2, Wnt3a, Rpl38, Rara, Fgfr1, Tert, Psip1, Tapt1, Pnn
